GO term: N-terminal peptidyl-methionine acetylation
Species: Homo sapiens
Database: Gene Ontology annotations
Description: The acetylation of the N-terminal methionine of proteins to form the derivative N-acetyl-L-methionine.
Identifier: GO:0017196
Parent terms: is a N-terminal protein amino acid acetylation; is a peptidyl-methionine modification
Aspect: biological process
Evidence codes: IDA direct assay

Genes annotated directly (1):
- NAA60 (N-alpha-acetyltransferase 60, NatF catalytic subunit): involved in, IDA PMID:21750686
